# galactosylceramidase activity

Organism: Homo sapiens
Source: Gene Ontology annotations
Aspect: molecular function
Evidence codes: IBA biological aspect of ancestor; IDA direct assay; IEA electronic annotation; ISS sequence or structural similarity; TAS traceable author statement

Catalysis of the reaction: D-galactosyl-N-acylsphingosine + H2O = D-galactose + N-acylsphingosine.

Genes annotated directly (5):
- GALC (galactosylceramidase): enables, IDA PMID:8281145; IDA (has input beta-galactosylceramide; has output D-galactose; has output N-acylsphingosine) PMID:8281145; IDA PMID:8399327; TAS; 3 more
- GBA1 (glucosylceramidase beta 1): enables, IEA
- GBA2 (glucosylceramidase beta 2): enables, IEA
- GBA3 (glucosylceramidase beta 3 (gene/pseudogene)): enables, IDA PMID:17595169; IEA
- LCT (lactase): enables, ISS (has input N-(hexadecanoyl)-beta-D-galactosylsphingosine); ISS (has input beta-D-galactosyl-(1<->1')-N-hexadecanoylsphinganine)

Identifier: GO:0004336
Parent terms: is a glycosylceramidase activity
